# negative regulation of homoserine biosynthetic process

Organism: Saccharomyces cerevisiae S288C
Source: Gene Ontology annotations
Aspect: biological process
Evidence codes: IMP mutant phenotype

Any process that stops, prevents or reduces the frequency, rate or extent of homoserine biosynthetic process.

Genes annotated directly (1):
- FPR1 (peptidylprolyl isomerase FPR1): involved in, IMP PMID:9315655

Identifier: GO:1901711
Synonyms: down regulation of homoserine anabolism; down regulation of homoserine biosynthesis; down regulation of homoserine biosynthetic process; down regulation of homoserine formation; down regulation of homoserine synthesis; down-regulation of homoserine anabolism
Parent terms: is a negative regulation of small molecule metabolic process; is a regulation of homoserine biosynthetic process; is a negative regulation of amino acid biosynthetic process
Regulates: negatively regulates L-homoserine biosynthetic process
